absent mammary gland
Mus musculus, Mouse Genome Informatics, Mammalian Phenotype annotations of single-gene genotypes

absence of the specialized accessory gland of the skin of mammals that secretes milk

Identifier: MP:0000629
Synonyms: absence of mammary glands; absent breast; absent Brustdruese; absent glandula mammaria; absent Lactiferous gland; absent lactiferous gland
Parent terms: is a decreased mammary gland number

Genes whose perturbation gives this phenotype (7):
- Dhx35 (DEAH-box helicase 35): Dhx35<tm1b(EUCOMM)Wtsi>/Dhx35<tm1b(EUCOMM)Wtsi>
- Fgfr2 (fibroblast growth factor receptor 2): Fgfr2<tm1.1Dsn>/Fgfr2<tm1.1Dsn> PMID:11782400
- Hr (Hr, lysine demethylase and nuclear receptor corepressor): Hr<ba>/Hr<ba>
- Lef1 (lymphoid enhancer binding factor 1): Lef1<tm1Rug>/Lef1<tm1Rug> PMID:7958926
- Nrg3 (neuregulin 3): Nrg3<ska>/Nrg3<ska> PMID:10723730
- Tbx3 (T-box 3): Tbx3<tm1Pa>/Tbx3<tm1Pa> PMID:12668638
- Trp63 (transformation related protein 63): Trp63<tm1Fmc>/Trp63<tm1Fmc> PMID:10227294
